# RNA surveillance

Organism: Danio rerio
Source: Gene Ontology annotations
Aspect: biological process
Evidence codes: IEA electronic annotation

A process that identifies and degrades defective or aberrant RNAs.

Genes annotated directly (1):
- pelo (pelota mRNA surveillance and ribosome rescue factor): involved in, IEA

Further genes annotated to more specific terms (20):
- exosc10 (exosome component 10)
- exosc2 (exosome component 2)
- exosc5 (exosome component 5)
- exosc6 (exosome component 6)
- exosc9 (exosome component 9)
- ints10 (integrator complex subunit 10)
- ints11 (integrator complex subunit 11)
- ints12 (integrator complex subunit 12)
- ints15 (integrator complex subunit 15)
- ints2 (integrator complex subunit 2)
- ints3 (integrator complex subunit 3)
- ints4 (integrator complex subunit 4)
- ints6l (integrator complex subunit 6 like)
- ints7 (integrator complex subunit 7)
- magoh (mago homolog, exon junction complex subunit)
- nucleolin (nucleolin multifunctional protein)
- supv3l1 (SUV3-like helicase)
- swt1 (SWT1 RNA endoribonuclease homolog)
- wdr82 (WD repeat domain 82)
- zcchc7 (zinc finger, CCHC domain containing 7)

Identifier: GO:0071025
Synonyms: aberrant RNA catabolic process; RNA quality control
Parent terms: is a RNA catabolic process
Child terms with annotated genes: cytoplasmic RNA surveillance (1); nuclear RNA surveillance (19); tRNA surveillance (4)
